LBP
Homo sapiens, miEAA, miRTarBase mature

microRNAs (3):
- hsa-miR-186-5p
- hsa-miR-22-3p
- hsa-miR-335-5p
